GO term: basement membrane disassembly
Species: Drosophila melanogaster
Database: Gene Ontology annotations
Description: The controlled breakdown of the basement membrane in the context of a normal process such as imaginal disc eversion.
Identifier: GO:0034769
Parent terms: is a extracellular matrix disassembly; is a basement membrane organization
Aspect: biological process
Evidence codes: IMP mutant phenotype

Genes annotated directly (3):
- Mmp1 (Matrix metalloproteinase 1): involved in, IMP PMID:17301221
- hep (hemipterous): involved in, IMP PMID:17301221
- Mmp2 (Matrix metalloproteinase 2): involved in, IMP PMID:17301221
